microRNA set: Hepatopulmonary syndrome
Species: Rattus norvegicus
Database: miEAA, MNDR mature

microRNAs (2):
- rno-miR-206-3p
- rno-miR-9a-5p
